# FOXA1 (forkhead box A1)

Organism: Homo sapiens
Source: ChEA3 tissue library, muscle
Content: genes co-expressed with the factor in samples of this tissue

Co-expressed genes (300):
KLK2, CRISP3, SPDEF, LRRC26, GRXCR2, C1orf116, TRGV9, CWH43, ACP3, NKX3-1, KCNQ3, KLK3, RP11-810H18.1, AMACR, TRPM8, KLK4, STK35, HOXB13, SHOX2, GJB1, OVOL2, COL23A1, SERPINI1, CTD-2126E3.5, ALDOC,
CFAP77, GATA2, PRR36, TESC, PNCK, C9orf152, TPD52, CDK19, DEGS2, MYT1, GJA5, OR2H2, RASSF5, GNG7, CACNA1G, VSNL1, SLC45A3, MCCC2, RTN3, USH1C, SCARB1, KCNQ2, RP1-169I5.4, PI4KAP1, SFTPA2,
ADCY5, RNF207, BRSK2, EDN2, SEPTIN3, MAP7, RFX6, MARK2, NKX2-2, CALN1, PHF21B, BEND4, MBOAT1, MATCAP1, TMEM200C, KLHL3, RHPN1, NCAPD3, CAMK1G, CAMSAP3, ZNF385B, TRGC1, PDX1, C1QL1, RAB19,
F12, STRCP1, ST14, AMD1, RAP1GAP, MNMIP1, MPP2, GPR160, HOOK1, C11orf87, HSFY4P, TESMIN, CDS1, SLC44A4, AK4, ATG9B, HIP1R, ADCY6, ATP1B2, MYBPHL, CKMT1A, ZSWIM5, SRMS, AGK, ADAMTS8,
CDK18, IL17RB, ONECUT1, PRSS16, SPTSSB, CKMT1B, CPSF1P1, SEMA4G, OPCML, MNX1, RP5-862P8.2, ADAM23, KCNIP2, MAN1C1, GOLGA8A, SLC27A2, EPN3, FGF11, NMU, DENND1C, MST1, SEMA4B, RAP1GAP2, ESRP1, KRABD3,
NALF2, C2orf72, NR6A1, PYGO2, ENO2, BCOR, TMEM74B, MT3, TOX3, DLG3, MAGEE1, WSB1, IGSF9, KCNQ1, CACNA2D2, SGPP2, SCGB2A1, ADGRL1, TULP3P1, SLC25A10, SLC16A13, RP11-392E22.9, DHRS13, LMNTD2, RASSF7,
PPP1R13L, CTD-2233C11.3, FOXA2, IFT27, LHX3, IHH, ADAM11, KLRG2, RCCD1, ANKRD18A, SAPCD2, LPCAT4, TICRR, WHRN, RBM11, CNNM1, LRRC4B, PRAC1, BMP7, GDI1, TRGC2, NTNG2, CAMKV, VEGFA, NUP210,
TMEM176A, INTS3, GABRB3, CNOT6, DUSP9, KDF1, HDAC1, SLC25A29, FAM234B, GGA2, LMTK1, H1-0, RAB26, GLB1L2, GABBR1, RTN4RL1, CGN, MEN1, PLEKHA7, ARF1, KIF12, NECAB2, IGLVIVOR22-1, CABIN1, SCML2,
KIF5C, TROAP, C4A, TPGS2, GFI1, OCRL, OR4M1, BCORL1, RHPN2, SLAIN1, ZIC5, RP11-753E22.3, BARHL2, HMGN1, CBS, FANCI, GALNT3, CSNK1E, SETD5, YWHAE, CDC7, RP11-5A19.5, BSPRY, RPS2, TMEM106C,
CDK2, FAM117B, CASP2, GNAO1, SMARCC1, EXO1, SRCIN1, CRYGD, DLX4, AP1G2, ZNF664, NKX2-8, RP11-34P13.15, PPP2R2C, DONSON, CDC25A, LMTK3, SUZ12, RPL5, PLEKHH1, RFC5, HOXD13, CDC42BPG, ELOVL7, RIMKLA,
MAP7D2, DTL, GAD1, CDCA5, FOXRED2, IGFBP2, ICAM5, ZMYM3, RP11-403B2.10, TRMU, NKX2-1, RDM1, TRIM14, DCAF7, FOXG1, PRR14, RUMY4, JPT2, RAB20, EFNB3, RNF138, ACAD11, LOC102723475, SPDYC, ASF1B,
CYP4F33P, CREB3L4, ZIC2, RAB25, PPP1R3G, ESPL1, MOV10, SLIT1, RAB6D, RUMY2, CDC45, FANCA, GLA, OSBPL2, PRRC2A, CMTM4, WDR54, ARHGEF39, RP11-5P18.10, CKB, PDE9A, SF3B2, CCSAP, DMBX1, GLS2
